Organism: Pseudomonas aeruginosa PAO1
Source: Gene Ontology annotations
Aspect: molecular function
Evidence codes: IBA biological aspect of ancestor; IEA electronic annotation

Genes annotated directly (1):
- cysS: enables, IEA; IBA

GO term: cysteine-tRNA ligase activity
Catalysis of the reaction: ATP + L-cysteine + tRNA(Cys) = AMP + diphosphate + L-cysteinyl-tRNA(Cys).
Identifier: GO:0004817
Synonyms: cysteinyl-tRNA synthetase activity
Parent terms: is a aminoacyl-tRNA ligase activity
